presynaptic cytosol
Homo sapiens, SynGO

GO term: GO:0099523

Annotated genes (34):
- ANKS1B (ankyrin repeat and sterile alpha motif domain containing 1B): PMID 20575057 (intacttissue, em, confocal, antibody)
- ARL6IP5 (ARF like GTPase 6 interacting protein 5): PMID 17897781 (cultneuron, confocal, antibody)
- BAIAP2 (BAR/IMD domain containing adaptor protein 2): PMID 15673667 (intacttissue, em, antibody)
- CALB1 (calbindin 1): PMID 12528187 (intacttissue, em, antibody)
- CAMK2A (calcium/calmodulin dependent protein kinase II alpha): PMID 17957478 (cultneuron, em, antibody)
- CSNK2B (casein kinase 2 beta): PMID 24395637 (intacttissue, confocal, overexpression)
- CTBP2 (C-terminal binding protein 2): PMID 22745816 (intacttissue, em, confocal, antibody)
- ERC1 (ELKS/RAB6-interacting/CAST family member 1): PMID 32521280 (cultneuron, hires, antibody)
- FBXO45 (F-box protein 45): PMID 19996097 (intacttissue, cultneuron, em, confocal, antibody)
- FMR1 (fragile X messenger ribonucleoprotein 1): PMID 19193898 (intacttissue, em, antibody)
- GDI1 (GDP dissociation inhibitor 1): PMID 20926670 (intacttissue, generic, antibody)
- HAP1 (huntingtin associated protein 1): PMID 9742138 (intacttissue, em, antibody)
- HNRNPAB (heterogeneous nuclear ribonucleoprotein A/B): PMID 21471000 (intacttissue, em, antibody)
- HTT (huntingtin): PMID 7748555 (intacttissue, em, wb, generic, antibody)
- LRRK2 (leucine rich repeat kinase 2): PMID 18445495 (intacttissue, cultneuron, confocal, wb, generic, antibody); PMID 17341485 (cultneuron, confocal, antibody)
- MARCKS (myristoylated alanine rich protein kinase C substrate): PMID 2332803 (intacttissue, em, antagonist)
- MARCKSL1 (MARCKS like 1): PMID 8557647 (intacttissue, nonneuron, wb, generic, antibody)
- NCS1 (neuronal calcium sensor 1): PMID 11910115 (intacttissue, generic, antibody)
- NSF (N-ethylmaleimide sensitive factor, vesicle fusing ATPase): PMID 25953899 (intacttissue, cultneuron, generic, wb, generic, ip, y2h, knockout, antibody)
- OGT (O-linked N-acetylglucosamine (GlcNAc) transferase): PMID 12618343 (intacttissue, em, antibody)
- PNKD (PNKD metallo-beta-lactamase domain containing): PMID 25730884 (intacttissue, em, antibody)
- PPFIA2 (PPFI scaffold protein A2): PMID 29439199 (cultneuron, hires, antibody); PMID 29439199 (cultneuron, hires, antibody)
- PPP3CC (protein phosphatase 3 catalytic subunit gamma): PMID 26627835 (intacttissue, cultneuron, em, wffluo, antibody); PMID 26627835 (intacttissue, cultneuron, em, wffluo, antibody)
- PRKCA (protein kinase C alpha): PMID 21658591 (intacttissue, confocal, antibody)
- PRKCB (protein kinase C beta): PMID 21658591 (intacttissue, confocal, antibody)
- PRKCE (protein kinase C epsilon): PMID 8481800 (intacttissue, em, antibody)
- PRKCG (protein kinase C gamma): PMID 24794094 (intacttissue, confocal, antibody)
- RABEP1 (rabaptin, RAB GTPase binding effector protein 1): PMID 9742146 (intacttissue, cultneuron, em, wb, generic, antibody)
- RAPH1 (Ras association (RalGDS/AF-6) and pleckstrin homology domains 1): PMID 23028145 (intacttissue, confocal, overexpression)
- SH3GL2 (SH3 domain containing GRB2 like 2, endophilin A1): PMID 23785143 (intacttissue, confocal, antibody)
- SNCB (synuclein beta): PMID 7877458 (intacttissue, cultneuron, em, antibody)
- STXBP1 (syntaxin binding protein 1): PMID 24590174 (cultneuron, confocal, generic, knockout)
- STXBP5 (syntaxin binding protein 5): PMID 9620695 (intacttissue, em, wb, generic, antibody)
- TRIM9 (tripartite motif containing 9): PMID 11524423 (intacttissue, wb, generic, antibody)
